Set: Aicardi'S Syndrome
Species: Homo sapiens
Database: Harmonizome dataset DisGeNET Gene-Disease Associations
Link: https://www.disgenet.org/browser/0/1/0/C0175713
Set type: disease
Association: gene-disease associations curated from genetic association studies
Measurement: genetic association by data aggregation from genome-wide association and other genetic association studies

Genes (7):
- AR (androgen receptor)
- IQSEC2 (IQ motif and Sec7 domain ArfGEF 2)
- TEAD1 (TEA domain transcription factor 1)
- CDKL5 (cyclin dependent kinase like 5)
- MECP2 (methyl-CpG binding protein 2)
- FLNA (filamin A)
- IKBKG (inhibitor of nuclear factor kappa B kinase regulatory subunit gamma)
